Organism: Homo sapiens
Source: Harmonizome dataset Allen Brain Atlas Prenatal Human Brain Tissue Gene Expression Profiles
Set type: tissue
Association: gene-tissue associations by differential expression of gene across tissues
Measurement: gene expression by microarray

High expression (1642):
MAML2, SEC14L3, TAS2R7, MCEMP1, MAP1LC3C, ESR2, FOXD4L3, BMP10, SLC49A3, FBXW10, SHANK2, PIDD1, EP400, CYP3A7, YOD1, COX4I2, CYP3A5, APOBR, DLGAP1-AS2, CRKL, PIEZO1, WRAP73, LGALS12, NEK9, PXDNL,
MYH9, ABCC13, FLVCR2, TATDN2, AIM2, BCAR3, SLC22A15, KRT79, SLC25A39, DUSP29, PTX4, EPB41, ADIPOR1, DCAF12, ID1, MRTO4, B3GAT1-DT, ZNF252P-AS1, GALR2, RELN, HOXB9, ALAS2, CYP3A4, ACKR1, H1-1,
HHATL, HBA1, TENM1, KIF18B, TENT5C, TGM7, CTSD, CATSPER4, OR4F3, TBC1D2, RBM38, MECR, ACTL7A, PGF, KRT1, BPGM, ZNF816, FKBP10, EPB42, CABP2, SLC25A37, RAB37, SLC27A6, LYL1, TANK,
NFE2, CNOT4, NDNF, HIPK2, PIK3CG, SLC14A1, FAM193B, GJA4, HEMGN, HLA-L, LOC727799, WASHC5, TRIM58, WNK1, GLRX5, MMP25, IL4I1, SPINK5, GADD45A, OR2A2, AGAP9, HBZ, CYLC1, MDM2, DHX35,
THSD4, SLC4A1, HLA-A, BLVRB, STBD1, SCGB1D1, USP12, AATF, GYPA, HBB, CPM, IMP3, EHMT1, HLA-B, TSPAN32, HBA2, TAP2, MPP1, ARFGEF2, ZC3H11D, PLEK2, METTL16, CGNL1, HBM, TIGD6,
CLNK, MAP2K3, KLK8, DUSP1, OR13C8, LAMP1, FBXO7, ZNHIT6, LINC00052, HBE1, ARHGAP28, ABCC11, TUG1, ANKRD16, DDRGK1, CAPN8, GAPVD1, SENP7, VCF1, DERL1, SERPING1, FAM167A, CSF2RB, WFIKKN2, HROB,
KLRG1, OR10G7, AKAP1, USF3, TSPEAR, POFUT1, GIGYF2, IGF1R, RHCE, SPATA31F3, VIRMA, HLA-J, SCGB1D2, HBG1, NXPH4, SELENBP1, MYL4, IGSF9, ELL2, FNDC8, SAMD4B, REDIC1, TEX36-AS1, URB2, DKC1,
PDZK1IP1, LAMC3, HIF1AN, GPR107, ZNF655, CDH16, SCARF1, TRIM10, PGR, FOSB, ACER2, GYPB, ANTXR2, AHSP, C7, MAP4K1, FTO, WDCP, HHIPL2, XRRA1, PIM1, HLA-G, FDPS, THSD7B, PSMA7,
GLB1L2, HLA-C, CETP, UTP14A, OSCAR, HCLS1, SERTAD2, PIGN, COL6A2, ZNF317, PRB4, MCTP2, SLC12A8, UBE4B, GBA3, EGLN1, MBOAT2, HBD, MRC2, SKIC8, DPYSL4, COL28A1, ROBO4, UNKL, RRBP1,
CYGB, TAT, FLNB, GPR52, GYPC, TTC21B, DLST, TIFAB, AMIGO2, PSTPIP1, DCP1B, MAN1A1, OR4C15, NCAN, ORMDL2, AFF1, VDAC2, SIPA1L2, PLEKHG7, RBM8A, ZNF263, CFHR5, RHD, RBBP4P1, ASB7,
RGPD1, NFAT5, TBX3, FOS, ZNF840P, PFKFB4, CFB, CTSE, CABP7, HBBP1, PCDHB15, SLC16A7, KLF12, VCPIP1, ARHGAP19, NFKBID, SH3TC2, BPI, PNKD, TAGLN2, LPAR1, TEP1, ABCB1, KRTAP19-2, GPRIN2,
COL15A1, MXRA5, NPL, ITPR3, CAPN12, PDE4DIP, BCAP31, LOC100130507, ST6GALNAC2, SHE, USP4, FGR, EVI5L, ZBTB24, ACKR3, SPTA1, H6PD, SLC16A9, NHLH2, NFKBIZ, SPATA9, SLC2A14, HCFC1, TRIM64B, CMTM7,
CABLES1, NDUFS1, AGTR1, ATP6V1B2, LOC256374, CUX1, ACTN4, TNFRSF11A, MED15, PLSCR4, CD70, HMCN1, SAMD3, PUS10, KHDRBS1, BAIAP2, NRIP2, FECH, RAI14, TCP11L2, LOC729603, METAP1D, KDM5B, GTF3C2, RAB7B,
PSG11, IL15RA, RPIA, NTN3, FGD5, CFI, USHBP1, ZNF425, CYP4F11, DSE, ACACA, GPBAR1, CD34, ABCA12, CSRNP1, CD40, FSTL5, PCOLCE, FBXO47, ITGA11, CYP1B1, DLC1, GATA4, GLCE, RIPK1,
IHO1, EBP, GPR4, HBS1L, APLP2, RAB8A, GPRC5A, FMOD, ZFAND3, TMEM236, RGS8, C1QTNF3, LOC79160, TGFB3, OR2D2, PCDH12, OR51Q1, XPNPEP2, COL26A1, PTGIR, PURA, TAPT1-AS1, CNGB3, TRIM65, USP9X,
GAB3, NDUFA9, FETUB, QTRT2, KERA, TMEM255B, KLHL6, SAA1, IL37, MBTPS2, ACKR2, COL13A1, BACH1, ANAPC7, PHF21A, ITIH2, ORAI1, FASN, RHCG, CCDC170, ZNF80, ABHD14B, FNTB, TXNDC15, SUSD1,
LINS1, ADGRF5P2, CS, POLK, PLAC8L1, PGPEP1, COX10, KLRK1, PCDHGB7, GOLGA6L2, ZNF281, YIPF7, TFRC, AGR2, WIPI1, BATF2, COL7A1, NF2, IL10RB-DT, TIMP3, ZNF615, DCX, ZNF100, LAG3, SNIP1,
ACTN3, SEPHS1P1, HOXB6, BRINP2, TMC1, F10, ADPGK, MARCO, OR2A12, TNFSF10, CCN4, PLEKHH3, CARD6, PCNX2, ATP6AP1L, CCL8, AHNAK, ZNF557, IL36A, FAS, COL4A2, OLFML3, IAH1, CHCT1, VPS35,
MIA3, ADAMTS6, BCL2L11, BARHL2, ZBTB33, SLC43A1, SBF1P1, SRPX2, KCNK17, RNASE1, CDKN1A, CPT2, IGFBP5, TGM2, CDYL, CEBPG, CMAHP, STK32A, MYCT1, TTN, CPS1, NEFH, NUDT16, DNAJC28, LUM,
GPR146, CXCR4, C1S, GLIS3-AS1, DEGS1, RGPD8, NIBAN1, COL14A1, GDPD3, TIPARP, ICAM1, CST7, FLT1, TMC5, SUPT20H, LTB, S100A4, ZNF256, DEGS2, PRPH, DAB2, FBLN1, RTP3, DIO2, PHF13,
CD2, M6PR, HPSE2, LOC283788, P4HB, FLJ42393, CILK1, ZBTB45, SLC7A5, GCN1, FOXL2, PLD1, FSTL4, SMG1P1, PECAM1, CCDC66, MPHOSPH8, LRRC8A, CSE1L, RNF10, ITIH5, SIGLEC11, SLC41A3, NID1, CXCL12,
ARHGEF35, PCDH18, FBLN2, ANKS1A, ENPP3, RAD52, ST6GALNAC3, LRRC8C, TSLIG3B, CD1E, CRX, TUBA4B, ASPN, GIMAP8, ZEB1, ZFP36, SHPRH, UGT2B10, COL6A1, CPB1, PAGE2, MTFP1, RIPK4, EIF5B, RBM19,
FCER1A, MRC1, MARK3, SSTR4, SLC25A38, HERPUD1, NKRF, NPBWR1, PDE4B, ADGRA2, LOC100129917, SLC9A3, SULT1B1, TCF4, UGT2B7, HLA-E, CCNT2, ZNF883, MIMS2, F13A1, DPF3, MGP, GGT5, HLA-F, OR10G8,
LILRB2, LYLDT1, TAL1, STRADB, OLAH, NCF2, SLC38A5, ACHE, RRN3P2, TMEM87B, ALDH1A3, LYVE1, COL1A1, CD14, CYBB, UGT2B28, MPP7, TRIP11, BCL2L2, TXLNG, HDGFL2, BMS1P4, PPP1R9B, UGT2B11, VPS4B,
LOC653513, GTSF1, MSX2, USPL1, ITLN1, SCN8A, ZNF770, CLPTM1, LAMC1, RIOK3, HSD3B7, COL3A1, ARHGAP29, OR51E1, CCL2, PRPS1L1, GEMIN5, ABCB6, LOC644006, LOC729305, RAX, TOP1P1, IL7R, CYSLTR1, UNC79,
EFNA2, ACO2, ATF6, RESF1, GTPBP6, GIMAP7, FBN2, MFSD2A, CDSN, RECQL, PCBP3, SLC13A2, GDF15, KLRB1, NOL8, LOXL2, CYB5A, CBY3, RSPO3, ARL4C, SH3PXD2A, WDR36, KIF1C, INSM2, GSE1,
SP2, SPTBN5, LILRB5, MS4A6A, GPIHBP1, AP3B1, CLECL1, HIGD2B, TAPBPL, CAD, PLCL1, ZNF343, OR8K5, AGPAT2, SNX24, C15orf62, LOC728175, JUNB, NID2, LMOD3, OAS1, USP27X-DT, MAP3K2, KLRD1, ZNF658,
CRB3, EDN3, FBN1, DIABLO, FXYD5, FN1, RIPOR2, TIE1, FAM53A, ZBTB2, BAG3, SCGB1D4, SLC6A13, IGF2, NCOA4, ABCG2, NLN, COL18A1, CNOT6, ISOC1, SMAD9, IGFBP1, TGFB1, SUSD3, KIF12,
DPT, LINC01590, VWF, TNFRSF21, NBPF4, PHKA1, EMSY, MAB21L1, TRPM2, TTBK2, EMC3, KCNJ15, GZMA, SMG1, TMEM204, CCDC22, DGKI, SEZ6L, EGFL8, BEST1, MS4A3, CPED1, PAPSS2, BMP6, CCL14,
PGGHG, TAS2R30, LAMB1, ZNF136, TPD52L2, MYEF2, CDHR1, SOX7, UNC5B, COLEC12, GBP3, AIF1, MINDY4, KICS2, CCT8, MAMDC2, SLC7A1, HEXA, DAPK1, DIAPH2, ROR1, LOC401913, IRF6, STRN, QRICH1,
PLEKHG6, ZNF549, PGA3, DSCR10, PAGE5, IER2, GCC1, CTSK, FAR1, MROH5, ELP1, ITM2A, LAMA2, CCL13, PARG, SLC22A4, INA, LOC730110, CCR1, GIMAP2, ALDH18A1, CAVIN1, CD163, SNTB2, HBQ1,
TFPI2, SLC2A1, GNB1, ZNF767P, RAB13, LCP1, CD28, CD276, ACP5, SUCLG1, C16orf89, TXNRD2, PGBD4, RAD23B, GTF2I, EYA1, HYAL2, OGN, ANXA6, YBX3, NSRP1, PDIA3, SVIL, JUN, STAT6,
CLIC2, RNH1, INSIG1, KMT2A, HNRNPL, EVA1C, LOC100286895, TMEM59, AUH, DOCK7, NCOA3, HLA-K, CTAGE4, SYNPO, MAF, CNGA3, SLC6A10PB, CRELD1, CYP4B1, TOGARAM1, SLC25A5P1, TWIST1, LINC01114, GFOD3P, TLR4,
F5, PTGS1, TBC1D10C, LDLRAP1, GSK3B, FCGRT, CCT6A, SLFN13, RAB25, CCNH, UBA7, GPR173, CUZD1, ITGA1, KCNH1, SOX4, MYO1B, COL1A2, PSME4, SAMM50, MAGED2, ZC3H14, ZNF676, XPOT, WAPL,
EMC1, CRTAP, DCN, CYTH4, TGFBRAP1, IL17C, SCARB1, BTN3A2, CTTN, DMRT3, GABRQ, BLID, IL3RA, ALDH1A2, RBL1, BCDIN3D, GLA, ADCY4, ARSI, SLC13A1, MCC, GFPT2, SERPIND1, HUWE1, ZNF91,
FCN1, NRG3, TOP1P2, PCOLCE2, SAMD9, ABCA9, GLP2R, TMEM132C, SERPINE1, KIF26B, BTRC, SPATA6, LTBP2, OMD, FBXW4, ZNF92, HIC1, CD84, PDIA4, HEXIM1, LOC100288860, CALU, LOC283588, SQOR, TMEM144,
CFHR3, CLN8, JAML, DNASE1L3, PROCR, LOC100131294, CNTNAP2, EMCN, MTURN, PRDM10-DT, PIK3C2B, SH2B1, PDILT, IFITM1, STEAP3, CATSPERG, EIF4G3, PAX8, SELE, MS4A4A, SMAGP, C4A, SCARA3, AQR, SLC22A16,
COPA, LLGL2, NEAT1, AFG1L, KCNS3, MRPL43, C1orf116, TNN, CFAP44, TRH, ZFC3H1, ABCA4, ARSF, FCN3, FGD6, CD33, ZFP64, ZNF225, EVI2B, PAGE2B, PSMB4, SCPEP1, CAB39, OSR1, NPCDR1,
KIF13A, ZNF608, C6orf118, SNRPB2, HOMEZ, ANAPC1, CTAGE9, VCP, ZNF665, EIF2AK4, UAP1L1, CTSG, RRP36, CSPG5, DTX3L, ARRDC4, STARD5, MRPL15, TTC17, CAVIN2, ITGAM, PTPRB, TPGS2, HLTF, DHX8,
SULT1E1, CTAGE15, UTP20, RBP3, GAPT, PPIF, CLSTN2, OR2L3, NUPR1, FNBP1, KCNJ2-AS1, SLAIN2, ASIP, MMP10, CTAGE11P, PANK1, MBNL2, FLI1, ELAPOR1, HSD17B4, TMEM184A, CELSR2, SFN, NTRK1, TRAK2,
NALCN, DENND5B, ADAMTS19, EMP1, ANP32CP, SURF4, RPS6KA1, ZNF85, B3GALNT2, ADAM10, UCMA, MED13, MRPS5, HCAR1, TM4SF18, SLC9A4, CRABP2, CMKLR1, CPA3, TEK, ATF3, FRMD6, ZSCAN20, KIAA1210, P3H1,
SUSD4, PURB, SULT1C2, NAT16, FOXF1, RENBP, FLRT1, MXI1, SNRNP48, NXPH2, ANGPT1, THAP11, OGFRL1, AMBP, SMG8, ZBED10P, CTCF, MSR1, ZNF536, IFITM3, ASAP1, CSF1R, CTSB, DLD, SESTD1,
MMP23A, ATP10A, DEFB1, GPR65, DENND1A, TGFBR2, TMEM45A, CD52, MYOF, TXNDC5, PKN3, MAFB, SLC6A20, ZBTB11-AS1, CCDC47, NDUFB8, ARSL, TMEM259, PTGDS, CD248, SPMAP1, ZNF12, BMP2K, ZNF681, LOC171391,
EFHD2, LRRC70, SH3RF2, C6orf62, ADAM12, THAP9, TCF12, IL12RB1, SLC25A5, MAD1L1, LHX1, HEY1, ZZEF1, GARIN1A, ANP32A, PIP5K1A, SLC22A6, FOXD4L4, CASTOR1, HNRNPUL2, CD9, STX16, STT3A, KLF4, NCOR1P1,
NFKB1, HPS6, FAM135B, ROCK2, SLC25A5-AS1, BANK1, TBX2, CRIM1, GATA6, ZNF37BP, ADGRF5, UBE2H, SIX1, HNRNPH3, IL6ST, RAI2, GP6, MSX1, TMEM45B, SRPX, TSPAN33, ATP5F1B, MYOC, C14orf119, ST8SIA5,
WASHC2C, TMEM117, NFIB, ELOVL3, GRK3, PBLD, RBMS1, TOP1, NECTIN2, ACRBP, LINC00115, DCAF1, IGIP, TJP2, TSPAN8, SERPINB1, TRIM13, PRRX2, ZNF34, SLC35D1, EHD2, ROR2, EMC3-AS1, RIC8A, ECM1,
IQCF6, EFCC1, ANP32D, CHD2, XIRP2, TENT2, CDK12, TAFA3, PLD6, MUSTN1, CD93, SCN4B, ZNF366, TOP2B, GAB2, AOPEP, RETSAT, TLR2, SSC5D, RCN3, MVB12B, APOL3, RAB11FIP2, BBX, S100A11,
POFUT2, CLDN5, ETS1, LEO1, AGPAT3, KRT6C, RSPRY1, GPD1, FNDC1, RSRC2, KIAA0319L, EEF1A1P9, IL18RAP, USP30, SMR3B, NRBF2, DPP9, GOLGB1, TBX15, SLAMF1, FKBP15, XRN1, TAF4B, RAB6B, LCA5L,
DNAAF5, MYCBP2, ZFAND5, TBX18, SEMA3G, PIK3CB, ADARB2, POU2AF1, ARL11, EIF3K, CD99P1, GPR84, LOC100127886, ZKSCAN1, NIBAN3, RAC2, KMO, MNX1-AS1, CDR2L, TPBG, RLIM, HERC2P2, GPBP1L1, PPAN-P2RY11, TLCD2,
CD36, L1TD1, PASD1, EPRS1, ADD1, QTMAN, DDX39A, WASHC2A, NFATC3, ITSN2, ABRAXAS1, MOV10, NCF4, IFI16, LOC100190986, DYNC1LI2, KRT39, CEP83-DT, EIF4EBP2, TBC1D23, WNK4, LUZP1, KRTAP27-1, TCIRG1, GTF2B,
MKRN3, PGK1, C2CD4B, DIPK2B, AKAP10, SHROOM1, CDYL2, FLJ21408, TM4SF1, NACAD, THUMPD3, ANKRD26, EIF3A, KCNJ2, CCT6A2P, COLGALT1, CCDC18, SPANXD, FLJ30679, EFNA1, USP36, NCF1, CPNE9, CASP8, CRIPTO,
CD5, MCM3AP, LRRC8B, CFH, ST8SIA4, SEC16A, SYNCRIP, MRGPRF, MTIF2, LEPR, EGFLAM, LGALS9C, VAMP5, ZNF730, MCMDC2, RTL1, RXRA, CDK14, BTBD7, PRKDC, MCPH1, IL11RA, FGFR1OP2, SLC13A4, GSDMD,
ERMAP, HYKK, ANGPTL4, CDH5, BECN1, SCG3, PHB1, MFAP4, COL12A1, NOG, ZNF117, NOL11, TARDBP, PXDC1, ASAP3, XRCC6, NOD1, CLEC14A, VSTM4, LOC727820, IRF2BP2, VWA2, EBF3, MBTD1, RPS6,
SPTLC2, IL16, UFSP2, PXN, PLD2, CTSC, NKD2, CHD9, ACSS2, LINC01521, GBP1, STOM, REPS2, ZNF221, FKBP9P1, GRSF1, TRIM34, SOX6, YIF1A, PCDHB16, ZFAND4, ASB9, G6PC1, IFITM2, GYS1,
GIMAP4, ZNF731P, DMTN, KLHL24, PIP4K2A, XAF1, INO80D, ZNF682, SEMA6A, C3AR1, H3-3B, UNC45A, DCSTAMP, FAF2, ECM2, SLC12A1, IL2RG, CBLN1, LINC01588, GXYLT2, FAM20A, RICTOR, NR2C2, LOC554174, MMP2,
ZNF160, LIAS, SLC71A2, ADGRE2, ITGB1BP1, RPN2, DCLRE1C, FGF21, SYCP2, FRMD7, CLYBL, IL24, ZNF618, ADAM15, CD180, ACTG2, GPNMB, FAM220A, RAB5C, ZNF490, SAA2, FLCN, DNMT3A, PARP3, PRKAA1,
RBBP7, ANP32BP1, CDC27, ENTPD1, IZUMO4, SMAD6, DHX38, MEGF6, SLC8B1, RGS10, DESI1, GMPR, FZD6, RBM22, TRAPPC3L, DUS2, EIF4E2, LRMDA, ZNF331, TLCD3A, C5orf22, MTRF1L, SEPTIN6, CCNDBP1, PDIA3P1,
APOBEC2, ODF2, RMDN1, MMP15, VPS35L, SERPINH1, CTAGE6, MAX, SLC4A8, ZNF254, KCNK6, TAMM41, ZNF652, TGM1, MVP, SOST, LINC00632, ZNF148, ASCC1, RNF144B, PRORP, ERAP1, ARHGAP9, LTA, VKORC1,
KLC3, TRIM41, CYTL1, ZC3H11A, PAPLN, TXN, PPM1D, EHD4, TBCD, LXN, MST1R, IL32, RHOJ, LINC02381, PXDN, COL4A1, MBNL3, CDH1, NHSL2, TRIM38, KCTD13, CACNG7, NGFR, SLC38A4, COPB2,
WDR24, VCL, AKAP5, NKD1, NR3C2, CCDC68, EXOC7, RBMS3, A2M, ZKSCAN5, GLIS1, ATAD2B, PHOX2B, SLC46A3, CD109, FBXO30, C12orf71, LANCL3, POGZ, ZNF962P, CLCN6, FAM114A1, ZNF430, YY1AP1, OAS3,
ERLEC1, DSP, BMP5, SLC3A2, XBP1, GIMAP5, NREP, FOXF2, AIMP1, C3orf36, LBH, GOLGA6L5P, UBE3D, GALNT12, ZNF503-AS1, VN1R1, RALBP1, ABCA1, EIF3C, HHEX, TMX2, EP300, WDR76, ITPRIPL2, ADAM28,
DSC3, CCDC187, MSH4, GPR78, H3-5, MOV10L1, TAGLN, AFAP1-AS1, MEX3B, SDHA, RNASE6, SPARC, LOC645195, TRIM33, TUT7, BPIFB2, TAB3, FOLR2, SPATS2, RAB11FIP5, GJA3, EPPK1, GIMAP1, DDX18, MRPS31,
ATOH8, DAP3, VPS33A, MTSS1, FRAT1, TLE1, CLSTN1, IFNAR1, SNX29P2, SEPTIN7, TRABD2B, CDK11A, ZNF654, SAXO5, SIPA1, VAV2, PAMR1, BRMS1, IL13RA1, RAB9A, GPX1P1, MILR1, MTX3, CCT3, YME1L1,
OSER1, SLC4A5, ABCC6, PTPN6, IGFBP4, CASP9, DNAAF9, ITPR2, HPGDS, PPP1R14A, ZAP70, TCN2, INO80, CEMIP, FAM124B, TBC1D9B, CPZ, INTS6, TAS2R60, RAG1, EMILIN2, NDUFB3, PARD3, SLC34A1, EPOR,
CYCS, SLC43A3, ZNF451, AHSG, TSPAN9, CTSO, FMN2, TM9SF1, TARS1, LGALS4, UGT2B17, TLR5, HSPA5, DISC1, TBC1D17, XYLT2, VIM, COBLL1, P3H4, SLC38A11, SLAIN1, LSP1, MARS2, ANKAR, ZNF454,
CDC5L, SGPL1, GLUL, PRTG, LOC100506282, PERP, IRF1, LSR, SP110, KDELR2, IGSF6, SP1, ZC2HC1B, TEX15, RSPO2, BMF, DBH

Set: SG in granular insular cortex
